Organism: Homo sapiens
Source: Probes & Drugs

Targets (8):
- FGFR1 (fibroblast growth factor receptor 1): biochemical pActivity 7.94
- FGFR2 (fibroblast growth factor receptor 2): biochemical pActivity 7.8
- FGFR3 (fibroblast growth factor receptor 3): biochemical pActivity 8.22
- FGFR4 (fibroblast growth factor receptor 4): biochemical pActivity 7.46
- FLT1 (fms related receptor tyrosine kinase 1): biochemical pActivity 7.58
- FLT4 (fms related receptor tyrosine kinase 4): biochemical pActivity 8.3
- FRS2 (fibroblast growth factor receptor substrate 2): cellular pActivity 7.05
- KDR (kinase insert domain receptor): biochemical pActivity 8.05

Compound: ODM-203
